Organism: Saccharomyces cerevisiae S288C
Source: Saccharomyces Genome Database phenotype annotations

Genes whose perturbation gives this phenotype (1):
- RPD3 (histone deacetylase RPD3): null, classical genetics, induction rate similar in mutant and wild-type, but fully activated rate ~3-fold lower in mutant str PMID:16087743

Phenotype: nutrient uptake: decreased rate (inorganic phosphate)
Parent terms: is a nutrient uptake: decreased rate
